Organism: Mus musculus
Source: Alliance of Genome Resources disease annotations
Evidence codes: IEA electronic annotation; TAS traceable author statement

Associated genes (7):
- Acvrl1 (activin A receptor, type II-like 1): implicated via orthology, IEA based on ACVRL1 (Hsa) | implicated, TAS (Acvrl1<tm2.1Spo>) PMID:19805914; TAS (Acvrl1<tm2.1Spo>) PMID:25082229; TAS (Acvrl1<tm1Enl>) PMID:12588795; 1 more
- Bmp10 (bone morphogenetic protein 10): implicated via orthology, IEA based on bmp10 (Dre)
- Eng (endoglin): implicated, TAS (Eng<tm2.1Hma>) PMID:25082229; TAS (Eng<tm2.1Hma>) PMID:24520391; TAS (Eng<tm1Dyl>) PMID:10348742; 2 more | implicated via orthology, IEA based on ENG (Hsa), eng (Dre)
- Gdf2 (growth differentiation factor 2): implicated via orthology, IEA based on GDF2 (Hsa)
- Smad4 (SMAD family member 4): implicated via orthology, IEA based on SMAD4 (Hsa)
- Tgfb1 (transforming growth factor, beta 1): marker via orthology, IEA based on TGFB1 (Hsa)
- Tnf (tumor necrosis factor): marker via orthology, IEA based on TNF (Hsa)

Disease: hereditary hemorrhagic telangiectasia
A vascular disease characterized by the presence of multiple arteriovenous malformations that lack intervening capillaries and result in direct connections between arteries and veins.
Identifier: DOID:1270
Synonyms: hereditary hemorrhagic telangiectasia of Rendu, Osler, and Weber; HHT; ORW Disease; Osler's disease; Osler disease; Osler-Rendu disease
Parent terms: is a autosomal dominant disease; is a telangiectasis; is a vascular hemostatic disease; is a Vascular Malformations
Child terms with annotated genes: juvenile polyposis-hereditary hemorrhagic telangiectasia syndrome (1)
